Compounds and their targets, Probes & Drugs
Organism: Homo sapiens

NOCARDIMICIN D: CHRM3 (cellular pActivity 6.3)
PD241743: CHRM3 (cellular pActivity 6.5); CHRM2 (cellular pActivity 7.8)
PD241736: CHRM3 (cellular pActivity 6.9); CHRM2 (cellular pActivity 8.2)
PD241468: CHRM3 (cellular pActivity 7.66)
PD092990: CHRM3 (cellular pActivity 7.96); CHRM2 (cellular pActivity 8.22); CHRM1 (cellular pActivity 7.24)
PD093002: CHRM3 (cellular pActivity 8.38); CHRM2 (cellular pActivity 8.29); CHRM1 (cellular pActivity 7.44)
PD201577: CHRM3 (cellular pActivity 8.55); CHRM2 (cellular pActivity 6.28); CHRM1 (cellular pActivity 8.82)
PD092984: CHRM3 (cellular pActivity 8.6); CHRM1 (cellular pActivity 7.75); CHRM2 (cellular pActivity 8.21)
VU0010010: CHRM4 (allosteric modulator)
MK-6884: CHRM4 (allosteric modulator)
LY 2033298: CHRM4 (allosteric modulator; biochemical pActivity 5.2; cellular pActivity 6.4); CHRM2 (allosteric modulator; biochemical pActivity 4.4; cellular pActivity 5.57)
VU0467154: CHRM4 (allosteric modulator; biochemical pActivity 6.2; cellular pActivity 6.62)
VU0152099: CHRM4 (allosteric modulator; biochemical pActivity 6.39)
PD217684: CHRM4 (biochemical pActivity 4.46); DRD2 (biochemical pActivity 5.8); HTR7 (cellular pActivity 7.58)
BI-3812: CHRM4 (biochemical pActivity 6.06); BCL6B (biochemical pActivity 5.43); BCL6 (inhibitor; biochemical pActivity 7.4; cellular pActivity 7.96)
VU 10010: CHRM4 (biochemical pActivity 6.4; cellular pActivity 6.4)
ML173: CHRM4 (biochemical pActivity 7.02; cellular pActivity 6.3)
ML253: CHRM4 (biochemical pActivity 7.11; cellular pActivity 7.25)
PD242305: CHRM4 (biochemical pActivity 7.7)
rel-VU6021625: CHRM4 (biochemical pActivity 9.36)
PD243029: CHRM4 (cellular pActivity 5.21)
PD216788: CHRM4 (cellular pActivity 5.55)
PD218568: CHRM4 (cellular pActivity 5.64)
PD242553: CHRM4 (cellular pActivity 5.8)
ML293: CHRM4 (cellular pActivity 5.89)
PD120947: CHRM4 (cellular pActivity 5.95)
CHEMBL3616501: CHRM4 (cellular pActivity 5.97); CHRM2 (cellular pActivity 6.16); CHRM1 (cellular pActivity 7.64)
PD120945: CHRM4 (cellular pActivity 6.02)
PD218145: CHRM4 (cellular pActivity 6.2)
PD128375: CHRM4 (cellular pActivity 6.23)
PD242794: CHRM4 (cellular pActivity 7.22)
PD242452: CHRM4 (cellular pActivity 7.36)
PD242457: CHRM4 (cellular pActivity 7.38)
PD241333: CHRM4 (cellular pActivity 7.45)
PD242986: CHRM4 (cellular pActivity 7.57)
AF98943: CHRM4 (cellular pActivity 7.64)
KT 5720: CHRM4 (neutral; biochemical pActivity 6.4); CHRM1 (allosteric modulator; biochemical pActivity 6.4)
VU6007678: CHRM5 (allosteric modulator)
ML380: CHRM5 (allosteric modulator; biochemical pActivity 4.8; cellular pActivity 6.72); CHRM3 (cellular pActivity 5.68); CHRM1 (cellular pActivity 5.27)
VU 0238429: CHRM5 (allosteric modulator; biochemical pActivity 5.94; cellular pActivity 5.95)
